Kleefstra syndrome
Homo sapiens, Enrichr library Rare Diseases AutoRIF Gene Lists

Set type: genes associated with a disease
Resource: https://amp.pharm.mssm.edu/geneshot/

Genes (49):
ADSL, ARC, ATRX, BDNF, BOK, CA1, CA3, CACNA1B, CDKL5, CLDN1, CLDN16, CYP2D6, DMP1, DPP6, EHMT1, EHMT2, EPHB3, FOXG1, GATAD2B, HERC2, HHAT, IDE, KANSL1, KCNQ2, KMT2B,
KMT2C, LBH, MAL, MBD5, ME2, MECP2, MED13L, MEF2C, NOTCH1, NR1I3, NSD1, NSF, RUNX2, SLC9A6, SMARCB1, SPTAN1, SRL, STXBP1, TCF4, TOR1A, UBE3A, WIZ, ZEB2, ZNF589
